Cancer stem-like cell, Brain, Glioma
Homo sapiens, CellMarker 2.0

Papers: Brain Tumor Stem-Like Cells Identified by Neural Stem Cell Marker CD15. Translational oncology 2009 (PMID 19956386)
Tissue: Brain
Condition: Glioma

Marker genes (1):
- FUT4 (fucosyltransferase 4): reported as CD15; experiment (PMID 19956386)
